Transcription factor: Spi1 (Spi-1 proto-oncogene) (part 1 of 11)
Species: Mus musculus
Database: UniBind robust binding sites
Method: ChIP-seq peaks with a well-placed motif match, within 1000 bases of a transcription start site; from most of the collection's experiments

Genes with a site, most supported first (29066):
Polm, Sec14l1, Ptgr2, Gm18334, ENSMUSG00000030337, Gcc2, Actr2, Pik3cg, Gm10384, Tatdn1, Ndufb9, Nckap1l, Alox5ap, Mtpn, Gm21057, Pkn1, Arpp19, F730311O21Rik, Pacc1, Cd300lf, Grb2, Tmem229b, Vrk1, Fgd2, Clpp,
Cdkl4, Cst3, Cd53, Col15a1, Pisd, Rchy1, Thap6, Arpc4, Gm44659, Picalm, 2310010J17Rik, Rassf1, Ptpn18, Fcgr2b, Igsf8, ENSMUSG00000109715, ENSMUSG00000100932, Synj1, Gm5165, Gpd2, ENSMUSG00000054181, Slc39a13, Madd, Dgkz, Fbxw7,
Msto1, AI839979, Ywhag, Snord15a, Rps3, Gm23229, D8Ertd738e, Cfp, Casp8, Tor1aip1, Tor1aip2, Prorsd1, ENSMUSG00000085165, Snord49b, Snord49a, 2410006H16Rik, Slfn5, Wdfy4, Hgh1, Samsn1, Spsb3, Nubp2, Nfya, Ostf1, Nmrk1,
Dusp5, Gm50394, Apbb1ip, Ppa2, Gm43254, Gm26330, Snord55, Rps8, Prr14l, Tlr6, Pop7, 9130604C24Rik, Gm15708, ENSMUSG00000081872, ENSMUSG00000101655, ENSMUSG00000108757, Tm6sf1, Tnni2, Gm45778, Zfp809, Gm16096, Slc16a14, Capn10, Gm37074, Tnfaip3,
Mfsd12, Arhgap9, Faxdc2, Sema4d, Vps13b, Wdr43, ENSMUSG00000117637, Ccdc88b, Calhm2, Dync2i2, Gm12862, Nfyc, Phf14, Ferry3, Catsperg1, Mylpf, Tbc1d10b, Dpep2, Icam1, Uggt1, Klf7, Tpr, Odr4, Tfb2m, Cnst,
Stat6, Zfp652, Eipr1, Atxn7l1, Fgd3, Ncoa4, Ints6, Sla, Smdt1, Zfp385a, Tfg, Wtap, ENSMUSG00000085705, ENSMUSG00000099488, F830208F22Rik, Cdca5, Zfpl1, Prdx5, Fam111a, ENSMUSG00000097636, Slc25a25, Itgav, Mavs, Efcab14, Tesk2,
Nup54, Tmem116, Ncf1, Fbxo24, Trappc14, Tet3, Arhgdib, Gm45014, Coro1a, Orai3, Tacc1, Zfp869, Gm45546, Gm27168, Gm27201, Shisa5, Arid5a, A630001G21Rik, Gm40614, Pdxk, Trpv2, Arsg, Gm48248, H3c6, Mrpl52,
Mir6541, Zfp706, Gm26766, Wdr53, Fbxo45, Ltn1, Treml6, Atp9b, Ttc9c, Hnrnpul2, Mms19, Ubtd1, Abi1, Spaca9, Wipf1, E2f1, Psma5, ENSMUSG00000085102, Atosb, Slc9a1, Mir5122, Hnrnpf, Pira12, Atxn2l, Snx20,
Cog8, Nip7, Wwox, Tlr9, Vcpip1, Gm39590, Dock10, Vps4b, Ralb, Rnasel, Fcer1g, Usf1, Rab32, Abracl, Itgb2, Dock2, Phf12, Zfp652os, Slc16a6, Exoc7, Srsf2, Mfsd11, Cyth1, Gpatch2l, Syk,
Gm47467, Samd8, Ttc5, Ncf4, Naga, Myg1, Polr2h, Vav1, Gm17133, Xdh, Gm1976, Rpl17, Snord58b, Sipa1, Slc15a3, ENSMUSG00000118027, Rbm43, I830077J02Rik, Rnf20, Syf2, Eloa, Sh3tc1, Rfc2, Arhgap25, Tada3,
BC049715, Zfp84, Lin37, 2900076A07Rik, Pgghg, Tssc4, Eri1, Irf2, Gmip, Zfp1006, Cbl, Alg9, Atic, Stk11ip, Traf3ip3, ENSMUSG00000097352, Fig4, Sbno2, Ppp4r3b, ENSMUSG00000086725, Hspa4, Slfn8, Cybc1, Rab10os, Klhl28,
Togaram1, Tmx1, Nr1d2, Cyrib, Eaf2, Nsun3, Arl13b, Tagap, Cnpy3, Tbc1d5, Tcirg1, ENSMUSG00000117848, Gsto2, Glt6d2, Morrbid, Fam110a, Mbnl1, Tlr4, Dynlt4, Dnajb6, ENSMUSG00000053121, Sh3bp2, Bri3bp, Tex261, Gm45217,
Gm17089, Lilra6, Gm15931, Hcst, Cd37, Gm45206, ENSMUSG00000081911, Fbrs, Abraxas2, Gm30329, Gm45752, Ccdc15, Nck1, Rpl36a, ENSMUSG00000100280, Ppil3, Nif3l1, Cab39, Ncf2, Smg7, Gm29291, ENSMUSG00000112544, Gm17334, ENSMUSG00000113669, Irf2bpl,
Pacs2, Gdi2, Gm34084, Dok3, Arsk, Skic3, ENSMUSG00000113631, Elf1, ENSMUSG00000088971, Trappc9, Prkag1, Hcls1, Rcan1, Fam120b, Cyp4f16, Treml4, Socs5, Reep5, Ubxn1, Lcor, Eif3j1, ENSMUSG00000104603, ENSMUSG00000082044, Gm14321, Dennd4b,
S100a4, ENSMUSG00000104835, Dnttip2, Ctbs, Zfp69, Id3, Cenpa, Anapc4, Gusb, 2210408F21Rik, Gm44198, Clec12a, Epn1, Clasrp, 2310002F09Rik, Iqgap1, Gdpd5, Gm44545, Oat, Ikbkb, ENSMUSG00000110127, Tmem184c, Hacd3, Atp2c1, Was,
Idh3g, Ssr4, Sumo1, Ap1s3, Gm46246, Rwdd1, Glipr1, Tespa1, Tsen54, Gm25821, Gm48570, Mrps16, Tspan14, Lcp1, Slc45a4, Parvg, Nubp1, Marf1, Mir484, Iqcg, Rpl35a, Rpl7l1, Snora57, 1810009A15Rik, Mir5136,
Gm49416, Prex1, Fcrl1, Ube2q1, Tstd3, Casp8ap2, n-R5s185, Atp6v0b, Cnr2, Casp9, Gm43148, 6330418K02Rik, Aplf, E230015B07Rik, ENSMUSG00000108120, Trnt1, Wbp11, Rps19, Idh2, Bola2, Slx1b, Armc5, Zfp696, Tnks, ENSMUSG00000054247,
Mir27a, Mir24-2, Mir23a, Gm26532, Mir3074-2, Dhps, Aste1, Nek11, Acy1, Snhg6, Actr3, Ufc1, Cd84, ENSMUSG00000104351, Tlr5, Eif4ebp2, Tph2, Pa2g4, Per1, Sp2, Cdk12, Gm49654, Pld4, Exoc2, Gm16578,
Zfp748, 9430065F17Rik, Plpp1, Timm23, Parg, ENSMUSG00000089733, Commd6, Ubac2, ENSMUSG00000102112, Rac2, Adsl, Nfam1, Pacsin2, Tuba1c, Golgb1, Gm49599, Epb41l4aos, Gm23639, Cep120, Trmt112, Lpxn, Fbxw4, ENSMUSG00000092966, Itprip, Nmt2,
Atp5f1c, Kin, Zeb2, Itprid2, Dnajc10, Zc3h8, AU019990, Xrn2, Manbal, Oser1, ENSMUSG00000099632, Ythdf3, Kpna4, Mettl25b, Isg20l2, Clta, Polr1e, Ebna1bp2, Cfap57, Pnrc2, Cdc42, Gm43852, Slc2a9, Arpc3, C5ar2,
Gmfg, Vrk3, Zfp473, E2f8, Ticrr, Fes, Gm34821, Ampd3, Dctn5, Palb2, Pagr1b, Pagr1a, Cbfb, Birc3, Ppm1m, Xiap, Rpl10, ENSMUSG00000109459, Gin1, Ppip5k2, Rassf5, Gm28556, Rgs18, Arpc5, Prdx6,
Mthfd1l, Timeless, Cd300a, Zfp87, Gm26965, ENSMUSG00000112964, Smim15, Ube2e1, Anxa7, Sh3bp5, Lats2, Gm49361, Oxct1, ENSMUSG00000087221, Il7r, Ebag9, Adck5, Pced1b, Naa50, Btrc, ENSMUSG00000114673, Atrnl1, Gm37851, Tor4a, Paxx,
Zeb2os, Orc4, Mbd5, Arhgap11a, H13, Ywhab, Stk4, Tbl1xr1, 4931440P22Rik, Prune1, Slc22a15, Ddx20, Nfkb1, Lyrm2, Zfp513, Zfp512, ENSMUSG00000106950, Bst1, Prkab1, Tyw1, Wipi2, ENSMUSG00000085039, Kcne3, Smpd1, Pml,
Gm4644, Gla, Hnrnph2, Mpc2, Dcaf6, Plekhg1, Sgk1, ENSMUSG00000097705, Cradd, Gm15663, Aftph, Lcp2, Specc1, Nmt1, Narf, Zfp263, Acap2, Cox17, ENSMUSG00000095464, Atp6v1a, Ift57, Gm21926, Gm50275, Dennd1c, Gpr108,
Mppe1, Cytip, Lin7c, Ctss, Fcgr1, Gm42567, Acadm, Cd72, Akr1a1, C1qc, Tbc1d1, Trim56, Skap2, Gm44077, Gm44292, ENSMUSG00000108574, B9d2, Plekha4, Lrrk1, Zfp668, Gm45479, Zfp90, Gm45805, Zfp560, ENSMUSG00000110910,
Fbxl12, ENSMUSG00000066771, Dpp8, Rsl24d1, Slc17a5, Rpl14, Rlim, 1700066B17Rik, Cyp27a1, Ugt1a7c, Ints7, Dtl, A130010J15Rik, Atg5, Gm46234, Rnf126, Nlrp3, Abr, Gm11537, ENSMUSG00000106014, Cbll1, Dnajb9, Mir5627, Klhdc1, Jdp2,
Gm47863, Papola, Rgs14, Arl11, Wdfy2, Mir8098, Tmtc4, Zfr, Sh3bp1, Rps19bp1, Enthd1, Cyb5r3, Sco2, Dazap2, ENSMUSG00000097093, Bin2, 4932412D23Rik, Abcc10, Rab5a, Mbd2, ENSMUSG00000024869, Nudt8, 4833408A19Rik, Kif20b, Gfi1b,
ENSMUSG00000098566, Itga4, ENSMUSG00000085129, Rgs19, Arhgef2, Zbtb7b, Gabpb2, Gm16740, Kyat3, Smc2, Smc2os, Med8, Szt2, Rps6ka1, Cad, Gimap6, Gm43863, Gm43635, Zfp296, Fam168a, Inpp5f, Gm16675, Slc27a1, Gm45640, Glg1,
Taf1c, Cog2, Ubl5, Neil1, Cgas, Cnot10, Rbm3, Rbm3os, Chmp1b2, Tent5d, Rc3h1, Pex7, ENSMUSG00000111131, Fam174c, Gm15666, Patz1, Rel, Rara, Strada, Gm25364, Sgsh, Slc26a11, Gtpbp4, Arrdc3, ENSMUSG00000089827,
Lrp10, ENSMUSG00000115925, Hdac10, 4930578M01Rik, Atg3, Slc35a5, Cryzl1, Itsn1, Zfp52, 9330136K24Rik, Trem2, Gm18832, Mapre2, Spata24, Gm50318, Ehd1, Gm14963, Mpeg1, Pik3ap1, Sfxn3, Agpat2, Rnf24, Trp53rka, Zmynd8, 6430573P05Rik,
Gm15417, Lyn, Zbtb5, Paqr7, Tec, Mrps18c, Helq, Gm43511, Adap1, Hsph1, Kdm5a, Ptpn6, Gm44182, Zfp383, Aldoa, Trappc5, Gm45231, Thap1, Casp3, Primpol, Zpr1, Gm47097, Zfp445, Gm28294, Rab29,
Rgl1, Mr1, Rps12, Gm23130, Hddc2, Ranbp2, Chst11, Gm12592, Znrf3, Plek, Cnot8, Rnf213, Oxld1, Ccdc137, Cinp, Tecpr2, Tbce, ENSMUSG00000114732, Gm48857, Gm16617, Elp3, Mir5130, ENSMUSG00000114998, Fbxl6, Slc52a2,
Nol12, Fam131a, Mrpl18, Tcp1, Kifc5b, Myl12b, Crem, Sra1, Diaph1, Malt1, Sf1, Rps6ka4, Incenp, Gm50324, Spata6l, A330032B11Rik, Gm13470, Vps18, Dtwd1, Fam227b, Zfp120, Rae1, 4930577N17Rik, Extl2, Slc30a7,
Dapp1, Rad54b, Inip, Dnali1, Snip1, Stx12, Gm13033, Nadk, Atp8a1, Gm5108, Grsf1, Slc8b1, Sh2b3, Ncor2, Ubc, Gm10382, Fis1, Gnb2, 4732471J01Rik, ENSMUSG00000076036, Rpl18, Anapc15, Cln3, Fus, Rps25,
Trappc4, Cmtm7, Acsl4, Imp4, Vma22, Wdr75, Tspyl1, Vps26a, Ric8b, Zc3h10, Rack1, Mfap3, Fam114a2, Cd68, Gm11532, Arhgap27, Aatk, Cox16, Mplkip, H2ac13, H2bc13, ENSMUSG00000105014, H3c10, Nedd9, Rnase6,
Kctd12, Dscc1, Parp10, Txn2, Csf2rb, Tulp4, Nlrc4, Kdm3b, Gm23301, Gm31166, Plpp6, 9130016M20Rik, Noc3l, Pgam1, Csf2ra, Celf2, Nelfb, Set, Sh2d3c, Gm25081, Ly75, ENSMUSG00000085261, Srp14, Plcb2, Vps16,
Pced1a, Stx16, Nceh1, Fcrl2, Bcan, ENSMUSG00000093390, Slc39a1, Prpf4, Cdc26, Rps6, Gpn2, AI480526, Setd1b, Zfp157, Rpia, Clec4a1, Ube2s, Arhgef1, Zfp710, Ctsc, Ap1m1, Vac14, Pkm, Ly96, Ptgs2os2,
Stx6, Fcgr4, Pik3r6, Gm11534, Tbkbp1, Pgap3, Rpl27, G6pc3, Caskin2, Atad2b, G2e3, Mgat2, Rpl36al, Tshr, Cep128, ENSMUSG00000114554, Pde4d, Ndst2, Mapk1ip1l, ENSMUSG00000114977, Gmpr2, Nedd8, Slc25a17, Gm20324, Gm49463,
Litaf, Zfp148, 1700007L15Rik, E4f1, Arap3, Rab1b, Slc3a2, Taf5, Ptpa, Hypk, Serinc4, Mcm8, Trmt6, ENSMUSG00000036381, Khdc4, Trmt13, Elovl1, Zbtb48, ENSMUSG00000106269, Chpf2, Bod1l, Tmem156, Taok3, Spacdr, Ppp1r35,
8030453O22Rik, Hpgds, Nfu1, Gm20705, Bms1, Bcl2l14, Dusp16, Cd33, Gm10160, Eef2k, Polr3e, Ppp4c, Tmem219, Nsd3, Mast3, Trmt1, Tmem208, Fbxl9, Osgin1, Gm45746, Rab8b, Tusc2, Plcd1, Pqbp1, Timm17b,
Btk, Morf4l2, Unc50, Coa5, Tpp2, Gls, Klhl20, Pycr2, Tbpl1, Btg1, Pik3ip1, Ccng1, Mgat4b, Gm26542, Gosr2, C130046K22Rik, Psen1, ENSMUSG00000056257, Gm47065, ENSMUSG00000080454, Hnrnpa0, Fbp2, Bnip3l, ENSMUSG00000114446, Nup155,
Gm41307, Gabpa, Atp5pf, Gm49704, Fam3b, Vegfa, Mrps18a, Mad2l1bp, Txndc2, Tnfaip8, Gpr137, Bad, Cd5, Pum3, Nfkb2, Mindy3, Tank, Arhgap1, Zfp408, Il1b, Nipal3, ENSMUSG00000101493, Cnot6l, Diablo, Znhit1,
Gm26628, Dguok, Grcc10, Rnu7, Cops7a, Lair1, Megf8, Nipa2, ENSMUSG00000087178, Clns1a, Rsf1os2, Cdipt, Cdiptos, Hmx2, Rbpms, Rwdd4a, Trappc11, Zfp617, Fam32a, Cmtr2, Fsaf1, Gnpat, Bnip2, Arih2, Mir8107,
Cxcr3, Maged2, Zrsr2, Sgk3, Actr1b, Mapkapk2, ENSMUSG00000073492, Herc4, ENSMUSG00000045391, ENSMUSG00000112433, ENSMUSG00000112402, Nme1, Nme1-nme2, Ifi35, Limd2, ENSMUSG00000075480, Gm11729, ENSMUSG00000113745, Atp6v1d, Eif2s1, Adck1, Rin3, Rnf44, Gm46430, Aggf1,
Btf3, Gm9828, Hesx1, Mtmr6, Nuggc, Rpl37, Nipbl, Zbed4, Lima1, Umps, Rwdd2b, ENSMUSG00000116927, Sft2d1, 4930506C21Rik, Gm49987, Cdc5l, B230354K17Rik, Treml2, Sema6b, Tnfsf9, Msh6, Pias2, Slc66a2, Malat1, Frmd4a,
Cntrl, Smim26, Elmo2, Pbxip1, Tars2, ENSMUSG00000064796, Terc, Nkain3, Tmem59, Tceanc2, Scp2, Mutyh, Toe1, Dnajc16, Rnf4, Stap1, Mob1b, Cox18, Cit, Lamtor4, Ints15, Gm42501, Zkscan14, Rbm28, Zc3hav1,
Kdm7a, Gm49041, Foxp1, Arl8b, Edem1, Thumpd3, Gm43868, Clec4a3, Gm43982, Rps16, ENSMUSG00000077711, Rasgrp4, Zfp175, Wdr73, P2ry6, Apobr, Plat, Use1, Adcy7, AB124611, Swsap1, Atp5mg, ENSMUSG00000111082, Gm28731, ENSMUSG00000056418,
Cep63, Anapc13, Med14, Gm14634, Nono, Gm38342, Fam174a, Swt1, Trmt1l, Gm48614, LOC139637970, Snrpd3, Gucd1, Sf3a2, Plekhj1, Matk, Limk2, Rapgef6, Ndel1, Nkiras2, Vti1b, Elmo1, Edn1, Ptk2b, Gpaa1,
Larp4, Naa60, Itgb5, Gm49604, Runx1, Scaf8, Zfp53, Srf, Pigf, Cript, Etf1, ENSMUSG00000118101, Zfp407, Gm50346, Fxn, Kazald1, Cuedc2, Adamts13, Slc2a6, Ciz1, Cers6, Map3k20, Dusp2, Ctsz, Tpm3,
Manba, Gbp3, Sh3glb1, Osgin2, Slc31a1, Fkbp15, Hacd4, Wdr1, Gm42651, Tnpo3, Mrps33, Cct7, Pradc1, Gapdh, Eml2, Mir330, Gm16174, Lsr, Fam187b, Sec11a, Eed, E230029C05Rik, Uvrag, Gm45185, ENSMUSG00000052749,
Tspan32, Cdkn2aip, Tecr, ENSMUSG00000109669, E2f4, Zfp426, Yipf2, Timm29, ENSMUSG00000087047, Gm48855, Trip4, Tcf12, Myo5a, Ino80dos, Ino80d, Arpc2, Tuba4a, Eif4e2, Serpinb12, Fbxo28, Ppp2r5a, ENSMUSG00000097416, Ifngr1, Txnrd1, Gm50454,
ENSMUSG00000086839, Purb, Myo1g, Ttc1, 1700007J10Rik, Eapp, ENSMUSG00000096349, Sipa1l1, Galc, Lman2, Exoc3, Xrcc6, Gm20695, ENSMUSG00000085048, Cyp2ab1, Zbtb11, ENSMUSG00000102101, Myo1f, Supt3, Hnrnpll, ENSMUSG00000117536, Pip5k1b, ENSMUSG00000117979, Sgms1, Acta2,
Upf2, Gm25541, Gm13421, Rpl35, ENSMUSG00000103532, Pcna, ENSMUSG00000087377, Rab13, Rps27, Lamtor5, Slc35a1, Tomm5, Alg2, Sec61b, Fbxo42, Ssu72, Tbc1d14, Oasl2, Cdk2ap1, Ccz1, ENSMUSG00000093856, Lmtk2, Samd9l, Clec5a, ENSMUSG00000108371,
Gm44202, Clec4a2, Rps5, Fanci, Gm21984, Pex11g, Rab11fip1, Zfp866, Ndufa13, Nudt21, Ogfod1, Matcap1, ENSMUSG00000110611, Acat1, Csnk1g1, Atosa, Bcl2a1d, Gm37560, Atrx, 2810403D21Rik, Terf1, ENSMUSG00000086836, Inpp5d, Atg16l1, Slc35f5,
Cacybp, 4933417C20Rik, Vsir, Tmem259, Galnt4, Gm48768, Rab21, Rps26, Ccm2, Tnfsf13, Scimp, Unc119, Crlf3, Dnajc7, Arhgap27os3, Cant1, Fntb, Churc1, Gm48242, Dlst, Gm25203, Trim27, Foxf2, ENSMUSG00000098266, Cltb,
Dcp1a, Gm49038, Gpr18, Spag1, Csf2rb2, Ccnt1, Tmt1a, Krt80, Parl, Magef1, Gsk3b, Zfp54, Atp6v0e, Cd2ap, Kif5b, Fam53c, Gm50199, Dpp3, Fibp, ENSMUSG00000079467, ENSMUSG00000117990, LOC139307843, ENSMUSG00000087187, Arhgap15, Lmo2,
Arl14ep, 3300002I08Rik, Gm14215, Il7, Ndufb5, Mrpl47, Sass6, Metap1, Ndufaf6, Nol6, Rgp1, Rnf220, Sf3a3, Mtf1, 5031425E22Rik, Fam53a, ENSMUSG00000097271, ENSMUSG00000085713, Znrf2, Zfp384, ENSMUSG00000086533, Bcl3, Smg9, ENSMUSG00000074141, Tmem143,
Syngr4, Gins4, Lyl1, Ap1g1, Cog4, Sf3b3, Gm45894, Spg7, Zfp317, Lrrc49, Ibtk, ENSMUSG00000103715, Prss43, Slc41a1, Cyb5r1, Sft2d2, Psen2, Pcmt1, Hk1, Hk1os, Pes1, Dbnl, Pik3r5, ENSMUSG00000083161, Slfnlnc,
Baz1a, Gm20403, Nrde2, 1700018A04Rik, Snrnp48, Pak1ip1, A730081D07Rik, Ddx46, Isca1, ENSMUSG00000089875, ENSMUSG00000093106, Fcho2, Ppwd1, Cenpk, ENSMUSG00000042590, Gng2, Sec24c, Gmfb, Cebpe, Ap1g2, Mdp1, Trps1, Zfat, Eif3d, Gpr84,
Bfar, Pphln1-ps1, ENSMUSG00000116946, Morc3, 3300005D01Rik, 1700086O06Rik, C330018D20Rik, Txnl1, Dym, Cfl1, Gbgt1, Ptgs1, Btbd18, Atp8b4, Idh3b, Scrt2, Gm14221, Rps21, Mir3091, Dido1, Ufm1, Serpini1, Tmem154, St7l, Capza1,
Gnai3, Elovl6, Gm35986, Dnaja1, Mir207, Ccdc180, Gm9924, Ppm1g, Mrpl33, Uvssa, Klf3, Rpl5, Ccdc121rt3, Gltp, P2rx7, Mir7647, Stx2, Kbtbd2, ENSMUSG00000108080, Capg, Rab7, Ndufa9, Tmem150b, Rpl28, Ldha,
Gm32031, Dennd5a, Prss36, Usp38, Zfp821, Vps9d1, Ccsap, Zfp558, Fbxl12os, Gm48069, Tyk2, Prkcsh, Odad3, Hspa8, ENSMUSG00000087801, Rplp1, Lactb, Morf4l1, Ubp1, Ebp, Arhgap4, Msn, Il1r2, Ptpn4, Steap3,
Dennd1b, Mterf2, Ublcp1, Canx, Il4, G3bp1, Spag9, Naglu, Gna13, Cdc42ep4, P4hb, Ddx24, Prpf4b, Grk6, Trip13, Brd9, Tlr11, Klhl33, ENSMUSG00000099039, Trim35, 1700001G11Rik, Adra1a, Lmbrd2, Skp2, Pabpc1,
Mir1907, ENSMUSG00000091412, Ndrg1, Ly6e, Zfp707, ENSMUSG00000116120, Gm22107, Eif3l, Micall1, Desi1, Pim3, Gm35853, Itgb7, Gm18770, Gm9968, Ifngr2, Rhot2, Rab40c, Zfp871, ENSMUSG00000091968, Rnf138, Dele1, Rttn, Mir6359, Stx5a,
Ccdc86, Arl3, Sfxn2, Acsl5, Abl1, Gm13427, ENSMUSG00000108210, Sp3, Cwc22, Ptprj, Vps39, Tbc1d20, Gid8, Pdcd10, Pogz, Gm43331, Ube2d3, 4930539J05Rik, Kti12, Cap1, AU040320, Ncdn, Rer1, Morn1, Aurkaip1,
Prkag2, Wdfy3, ENSMUSG00000106492, Kdelr2, Gm20635, Mm2pr, Ssbp1, Pcyox1, Wnk1, Rab4b, Nccrp1, Gramd1a, Spty2d1, Mir6416, A730082K24Rik, Lsp1, Plpbp, ENSMUSG00000091154, Ciao2b, Rfwd3, Adat1, Ccdc82, Ddx10, Hmg20a, Plekho2,
Rp31-ps19, Tex30, Clasp1, Rbbp5, 6030442K20Rik, ENSMUSG00000049881, Rasal2, Gm37800, Ulbp1, Fyn, Ostm1, Gm36750, Gm17745, Zfc3h1, Rab5b, Cdk2, Thoc5, Lyrm7, Nufip2, Slfn10, Mbtd1, Armc7, Dnmt3aos, Atxn3, Polr3a,
Supt16, ENSMUSG00000097533, 9430069I07Rik, Rad21, Gm9920, Plec, Gm49412, Atg101, Soat2, Lpp, Dynlt2b, Ergic1, Slc35b2, Rrp36, 4930445N18Rik, Rbm14, Gm21992, Sfxn4, Pdcl, Eif3m, Kif3b, Osbpl2, Arfgap1, Ltap1, Gdap2,
Wdr3, 4930509K18Rik, Mier1, Dnai4, Macf1, Akirin1, Epb41, Faap20, Psmc2, Dnajc2, Abcf2, Rbm47, Polr2j, Agfg2, BC035044, Gm23099, Gm4598, Klf13, Maz, AI467606, Itgal, Gm7461, Gm6410, ENSMUSG00000096957, Rab20,
Nfat5, Plcg2, ENSMUSG00000104484, Idh3a, Dcaf1, Plcl1, Ctse, ENSMUSG00000102822, Slamf9, Serinc1, Krr1, ENSMUSG00000112301, Rap1b, ENSMUSG00000086499, Eif4enif1, Gck, Cnrip1, Cox10, ENSMUSG00000087497, Pimreg, Ankfy1, Poldip2, Vma12, Ift20, Tnfaip1,
Evi2b, Pip4k2b, Mir8102, Odad4, Unc13d, Usp36, ENSMUSG00000112171, Arf6, Fut8, ENSMUSG00000112150, H4c9, Fancc, ENSMUSG00000114307, Gm38397, Arhgef3, Arhgap22, Ptger2, Tgm1, Epsti1, Tgds, Rpl30, ENSMUSG00000115685, Hsf1, Bop1, Aaas,
Gm36246, Alg3, Eef1akmt4, Eef1ece2, Traf7, Snord60, Rab26os, Pex39, Mocs1, Gm20540, Cox7a2l, Zfp36l2, Pcdh1, Chmp1b, Gm50169, Map4k2, Gm27042, Pdcd11, Atp5mk, St6galnac6, ENSMUSG00000085201, Clp1, Accs, Gabpb1, ENSMUSG00000098024,
Ckap2l, Gm14023, Rab5if, Cd40, Rtel1, C230057A21Rik, Gm38335, ENSMUSG00000082766, Mnd1, Sema4a, Lmna, Lamtor2, Tmem167b, Tet2, Wls, Spata6, Mul1, Arhgef10l, Rsbn1l, Acox3, Gm26725, Tmem33, Gm40314, Pigg, Gm43081,
Idua, Zfp605, Oas3, Gm43069, Prkrip1, Zfand2a, Zfp865, Hikeshi, Pgap2, Taldo1, ENSMUSG00000110148, Hmgb2, Inpp4b, Cnep1r1, Srpra, Foxred1, Scn2b, Rnf111, Scap, Dock11, Mgat4a, Rpl37a, Zcchc2, Ppp1r12b, Ptprv,
Gm15850, Suco, Mir6904, Map3k5, Slc25a16, Gstt3, Gm20441, Sumo3, Cep83, Cep83os, Atxn7l3b, ENSMUSG00000097185, Cct2, Hsd17b6, Rab1a, Tom1l2, Drc3, Nsrp1, Mir423, Cct6b, Zfp830, Ccl6, Plxdc1, Atxn7l3, Actg1,
Mir6935, Arhgdia, ENSMUSG00000102881, ENSMUSG00000052673, Brf1, Gm47918, Gm47602, 4833420G17Rik, Gm49616, Prkcd, Mettl6, Tox4, Rab2b, Tm9sf1, Gm49747, Mphosph8, Btf3-ps18, Polr3d, Mir320, Cyth4, Rnd1, Cers5, B4galt4, 4930453N24Rik, Ifnar1,
Meiob, Cyp4f13, Frs3, Trem4, Adgre4, Slc26a2, Spink10, Osbp, Apba1, Tor1b, Dhrs9, ENSMUSG00000086637, Thbd, ENSMUSG00000088229, C030034L19Rik, Gm43821, B430305J03Rik, Atp8b2, Rfx5, Agl, Mttp, Trmt10a, Gm11874, Stra6l, Gm28096,
Pde4b, Fgr, Wasf2, Sh3bgrl3, Noc2l, Gbp9, Gm17122, ENSMUSG00000087248, Casp2, Krcc1, Mir8112, Dusp11, 4930553P18Rik, Mtmr14, Parp11, Etv6, Cebpg, Taf10, Ipo7, Gm16192, Tssk6, Niban3, Colgalt1, Cnot1, 4930513N10Rik,
Zfp26, Mapk6, 4933433G15Rik, Gm2774, Diaph2, Prim2, 1700001G17Rik, Nemp2, Ccnt2, 2900009J06Rik, Atp2b4, Kif21b, ENSMUSG00000097113, Tor3a, Traf3ip2, Gm16364, ENSMUSG00000112212, Lims1, Cabin1, Washc4, Rfx4, Rtcb, Gas2l3, Tmcc3, Thap2,
Gm12148, Polr2a, Pex12, ENSMUSG00000085578, 4833417C18Rik, Kansl1, Mafg, Dock4, Sptssa, Prss16, Zfp729a, ENSMUSG00000114923, Ncf2-rs, Ndufs4, Eaf1, ENSMUSG00000090881, Spef2, Dap, Atad2, Gm22488, Ano6, Vps8, Hagh, H2-T24, Rock1,
Nr3c1, Fbxo38, Ndufv1, Mark2, A930007I19Rik, Stam, Vav2, Bub1b, Lhfpl6, Gm42901, Exosc8, Alg5, Ppp3ca, Mdn1, ENSMUSG00000081592, Dcaf12, Tln1, Creb3, Gm568, Oscp1, Micos10, Cdk11b, Gm16023, Ube2j2, Maea,
Spp1, Gm42793, Rpl6, Gm26205, Ift22, Ap4m1, Mcm7, Gm42424, ENSMUSG00000097287, Arpc1b, ENSMUSG00000087647, ENSMUSG00000106734, Akr1b10, Slc6a6, Shq1, Gm16556, Rps9, Akt2, ENSMUSG00000097509, Chaserr, Igsf6, Bet1l, Ric8a, Sirt3, Psmd13,
Dhcr7, Mir8111, Rfx1, C330011M18Rik, ENSMUSG00000092826, Ntpcr, Mmp12, Il18, Bbs4, 4933433G08Rik, Gmppb, Pdcd6ip, Sash3, Hibch, 1810006J02Rik, Gm10522, Ncoa7, Gns, Bcl11a, Pigl, Utp18, Nme2, Lasp1, 4930417O22Rik, Prorp,
Mis18bp1, Hif1a, Ranbp9, Cast, Adamts6, Depdc1b, ENSMUSG00000090358, Gpr15lg, Zfp219, Psme2, Rnf31, Gsdmd, ENSMUSG00000080527, Siral2, Ttc38, ENSMUSG00000097643, Bcdin3d, Acvrl1, Senp2, Slc49a4, Hspbap1, Psmb1, Pgap6, Zfand3, Zfp101,
ENSMUSG00000117519, Tcf4, Slc25a45, Gm50139, Ms4a6c, Pdss1, ENSMUSG00000069136, Card9, Tor1a, Chrm4, Cd82, Zfp64, Uckl1, Setd7, Trim2, Iqgap3, Ubap2l, Vps72, Trp53inp1, Gm26084, Rgs3, Tmem240, 1500002C15Rik, Samd11, ENSMUSG00000111895,
Tmem129, Tacc3, Hsd17b11, Oas2, Abcb9, Baz1b, Smurf1, Cdk8, Nup205, Actg2, Tprkb, Gm44417, Dcp1b, Ppp1r12c, Rinl, Zfp719, Ucp2, Nlrp10, Sec23ip, Gm44672, Phrf1, Xab2, Pet100, Galnt7, Homer3,
Zfp709, Itfg1, Phkb, Cmtm3, Mon1b, Zc3h18, Fli1, ENSMUSG00000060380, Pdcd7, Cdc50a, 4930429F24Rik, Pik3r4, Gm39465, Thoc2, Rpl31, Ccdc93, ENSMUSG00000079138, Tagln2, Ephx1, Gm29093, Abhd17a, Nudt4, ENSMUSG00000085167, Gm12160, Zkscan6,
Myo18a, 5730455P16Rik, Nbr1, Id2, Nin, Akr1c13, H3c7, Higd2a, Nop16, Nek4, Gm49086, Ska3, Mrpl57, Dnajc3, Brix1, Rad1, Eny2, Nudcd1, Utp23, Tab1, C230037L18Rik, Pus7l, Irak4, Lmbr1l, Zfp597,
H2-T22, Gm6034, Csf1r, Ptpn2, Pcx, Pdcd4, Gm13632, Hat1, Gm53012, Crtc2, ENSMUSG00000085027, Akirin2, Ubap1, Fam219a, Dnai1, Ugcg, Nr0b2, Mrto4, Emc1, Hgf, Gm42660, Galnt11, Abhd1, Mospd3, ENSMUSG00000105408,
Tax1bp1, A430010J10Rik, Xpc, Lsm3, Rpl32, Snora7a, Arrdc4, Tlnrd1, Gm44975, Mrpl48, Upf1, Pik3r2, ENSMUSG00000100691, Tmem221, Nod2, Gramd1b, Tfe3, Gripap1, Bzw1, Idh1, Gm5533, Degs1, Epb41l2, 2310011J03Rik, Il23a,
Rnf185, 8430429K09Rik, Ccdc88a, Hint1, Mybbp1a, Ccl2, Med1, Kcnj2, Sphk1, Eif4a3, Rad51b, Fos, Gm48405, Prxl2c, Rasa1, Erbin, Gm41096, Il3ra, Dnah1, Gm49217, Wdhd1, Socs4, Gm49150, ENSMUSG00000093684, Prr13,
Atf7, ENSMUSG00000098652, Yars2, Synj2, Tomm6, Ebi3, Dus3l, Map3k8, 4833419F23Rik, Gm50096, Fem1c, ENSMUSG00000118004, Dpf2, Gm42067, Psat1, Sgms1os1, Tm9sf3, Ndufb8, Actr1a, Itih5, Stamos, ENSMUSG00000095513, Prpf38b, Aco1, Tm2d1,
ENSMUSG00000088548, Fhl3, ENSMUSG00000070717, Pik3cd, Tprg1l, Atad3a, Atad3aos, Gm40304, ENSMUSG00000105826, Kdm2b, Ddx55, Kbtbd8, ENSMUSG00000085413, Gm20531, Ltbr, Zfp28, Gm44818, Nr1h2, Ramac, Lrrc51, Tmem9b, 4930431P19Rik, Copb1, Sh2b1, Wdr11,
Kcnq1, Gm8077, Ankrd11, Bcl9l, Gm47175, Stt3b, Rpsa, Clk1, Trip12, Fbxo36, Gm9530, Nme7, Lrrc20, 1110002J07Rik, Gm26576, Cirbp, Scyl2, 1500026H17Rik, ENSMUSG00000093006, Galnt10, Sap30l, 2010001A14Rik, Eif4a1, Gngt2, Abi3,
Snora21, Rpl23, ENSMUSG00000093264, Smc6, Gen1, Nol10, ENSMUSG00000114024, Rbm25, Gm47748, Ripor2, Arsb, Gm47210, Phf11b, Gm37820, Slc38a1, Pfdn5, Gm26569, Lsg1, Stub1, Zbtb9, Gm50253, ENSMUSG00000117575, Pdxk-ps, Brd4, Gm26549,
Tomm6os, Lbh, Yipf4, Slc39a6, Elp2, Sft2d3, Gm50327, Tut1, ENSMUSG00000118330, Ifit1bl1, Hhex, Pter, Mllt10, 4930447M23Rik, Gm53031, St6galnac4, Gapvd1, Prpf40a, Klhl23, Alkbh3, Dnajc24, ENSMUSG00000074981, Pik3ca, Polr3gl, Rpf1,
Sigmar1, Gm12708, Oma1, Faf1, Phactr4, Rint1, Letm1, Qdpr, Rhoh, Mlec, Gm43051, Gm43966, Nt5c3, Vmn1r4, U2af2, Ccdc9, Apoe, Snrpa, Actmap, Gtf2h1, Hps5, Isg20, Cib1, Gdpgp1, Katnip,
Gtf3c1, ENSMUSG00000064429, Mki67, Tpcn2, Leprotl1, Nwd1, Mlkl, Chordc1, Pts, Gm47077, Spg21, Irak1bp1, Dlec1, Mcts1, Eloc, D030040B21Rik, Ankrd44, Rnu4atac, ENSMUSG00000107722, Snrpe, Blzf1, Bclaf1, ENSMUSG00000069713, Ak9, Prep,
Micu1, Hsp90b1, ENSMUSG00000092686, Dtx3, F420014N23Rik, Nf2, Rhbdd3, Tnfsfm13, Tnfsf12, Ddx52, 4930502E09Rik, Csnk1d, Rock2, Gm47713, Pfkp, Platr25, Lrmda, Xpo7, Gm31072, 1700100I10Rik, ENSMUSG00000088749, Taf2, Gm23220, Ddx23, ENSMUSG00000052414,
Ciita, Zfp654, Cggbp1, Emilin2, Stard4, ENSMUSG00000088804, Grpel2, 1500015A07Rik, Mbd1, Gm50198, Acbd5, Eng, Zdhhc5, Prrg4, Emc4, Pigu, Mir695, Stau1, Rnf114, Lrrcc1, Zfp687, ENSMUSG00000085956, Mcl1, Usp53, Nsmaf,
Dnajc25, ENSMUSG00000092345, Jak1, Ipp, Ptafr, Uba6, Ift81, Braf, Il12rb2, Gm23346, Nat8f1, Clec4e, Gm45133, ENSMUSG00000086184, Rps11, Lrrc28, Ankrd42, Gm37008, Slco2b1, Pold3, Slc67a1, Cars2, Kat6a, Gsr, Rbmxl1,
Psmd7, Hsbp1, Ppan, Snapc5, Bcl2a1c, Gpr34, Inpp4a, ENSMUSG00000093843, Speg, Sh3bp4, Gm26979, Rgs1, Vamp4, Gm31763, Dazap1, Rps15, Ewsr1, Ccl3, Coasy, Mideas, Mylip, Gm47469, Ccnh, Serinc5, Dimt1,
Gm49342, Pnp, Dok2, Stk24, Derl1, Dgat1, Chkb, Tarbp2, Clec16a, Ccdc191, Qtrt2, Hemk2, Rsph3a, Gm1604a, Agpat4, Uqcc4, Mib1, Pik3c3, Rbm22, Gm50345, ENSMUSG00000080801, Rpap1, ENSMUSG00000074629, Bpi, Ube2v1,
ENSMUSG00000097968, Cd1d1, ENSMUSG00000074344, Rpl34, Gm42997, Slc39a8, Bank1, Smu1, Gm26049, Fktn, 2900005J15Rik, 1700096K18Rik, Trmt44, Dhx15, Srd5a3, Pgam5, Pus1, Gm43480, ENSMUSG00000097321, Rfc3, Exoc4, Zfp638, ENSMUSG00000087277, ENSMUSG00000108712, Trim28,
Nfkbid, Zbtb32, Sap30, Atp13a1, Orc6, Dynlrb2, Banp, Fanca, Cep57, Msantd2, Kif23, Ip6k1, 4930535L15Rik, Gm10030, Csrnp1, Tmem131, Gm37347, Ccnyl1, Gm37423, Rcsd1, Cd48, ENSMUSG00000103083, Slamf6, Itpkb, ENSMUSG00000055676,
Taf1a, Gm47718, Grap, Crk, Lgals9, Cltc, Stat5b, Hgs, Arl16, Ttc32, Pgf, Psmc1, ENSMUSG00000113170, ENSMUSG00000114585, Mcur1, ENSMUSG00000021557, Atg10, Zcchc9, Slc38a9, Gm41071, Rnase12, Dhrs1, Nop9, Il17d, Ptk2,
Gm49066, Gm26329, Ep300, ENSMUSG00000103520, Pcbp2, Alg1, Wdr5b, Mir155, Lix1, Mea1, Klhdc3, Safb2, Safb, Fbxl17, Impact, Dcp2, Gm23119, Acaa2, Ms4a6d, R3hcc1l, Dph7, Tprn, Fut7, Ift70a2, Itpripl1,
Pank2, Ttll9, 5430405H02Rik, Elf2, Scamp3, Psmb4, Gm43351, Zranb2, ENSMUSG00000105834, Usp1, Tal1, Yrdc, 1110065P20Rik, Gm42596, Tfip11, Dhx37, Gm43752, Gm1401, 1600020E01Rik, Ccdc174, Gm44712, Pira13, Bbc3, Irgc, Yif1b,
Napsa, Gas2, Rgs10, Aga, Ier2, Tcf25, Tex9, Hyal2, Zfp182, Cox5b, Ormdl1, Pms1, Gm28778, Flacc1, Otos, Gpr35, Nifk, Csrp1, ENSMUSG00000077516, Ncstn, Copa, 4933439K11Rik, ENSMUSG00000089429, Rrp15, ENSMUSG00000097784,
Cited2, Nt5dc1, Gm47644, Pald1, Gm49454, Arid3a, Gm47719, Sertad2, Nprl3, Snord118, Cdc6, Map3k3, Gm11696, Tmc6, Ccdc40, Tbc1d16, Agmo, Erh, Slc39a9, Efcab11, Tdp1, Gm47514, Gm48374, Wdr37, ENSMUSG00000076746,
ENSMUSG00000114800, Mir5124a, Gm48432, Cox7c, A630019I02Rik, Iqgap2, Rad17, ENSMUSG00000052293, ENSMUSG00000078941, Commd5, Cblb, ENSMUSG00000116582, Smim11, Ppp2r1a, Gm49761, Ypel5, Gm22542, Gm50397, Nars1, ENSMUSG00000088689, Mrpl49, Fau, Cd274, Cstf2t, Cpeb3,
Ttc16, Ptrh1, Fbxw2, ENSMUSG00000085471, Celf1, Cdin1, Gm13977, Procr, Naa15, Slc33a1, Pi4kb, Hmgb1-ps5, 2010016I18Rik, Gm37324, ENSMUSG00000085295, Arhgef39, Acot11, Slc25a13, Vmn1r21, Tgoln1, Gm17034, Mthfd2, Gm43890, Atp1a3, Hnrnpl,
Cox6b1, Atf5, Nup62, Gm44507, Lig4, Gm9951, Tusc3, Kxd1, Chd9, Ttc12, Wdr13, Renbp, Hcfc1, Prrg1, ENSMUSG00000077743, Rps6ka3, Lypla1, Gm37988, Cnppd1, Sp140, Dars1, ENSMUSG00000103152, Tab2, Psap, Ddx21,
Gm47257, Cfap410, Sgta, Zfp873, Gm22123, Rufy1, Pdlim4, Fnip1, 4930412M03Rik, Stx8, ENSMUSG00000070354, Evi2a, Dhrs11, Snf8, Mrpl58, Gm33308, 9330151L19Rik, Gm49383, Ppp2r5c, Cdca4, E2f3, Mef2c, Gpbp1, Pdhb, Dnajc9,
Capn7, Tmem260, Slc7a7, 4930556J02Rik, Card6, Myh9, Gxylt1, Mpv17l, Pdxdc1, Top3b, Ppp1r2, Urb1, T2, Riok2, Gm53028, Gm36199, Yju2, Tnfsf14, Adgre1, Arsi, Oacyl, Gcnt1, Jak2, Pi4k2a, Snhg7os,
ENSMUSG00000076364, Ctnnd1, Pdia3, Catsper2, Id1, ENSMUSG00000102715, Gm26850, Golim4, Gm37256, Rwdd3, Sec24d, Rbbp4, Zbtb8os, Gm13006, Kcnab2, Cpeb2, ENSMUSG00000106438, Triap1, Gatc, ENSMUSG00000106691, Nop53, ENSMUSG00000093249, Relb, Akip1, Nap1l4,
Gm26887, ENSMUSG00000098534, Dok4, Ripor1, Gm16208, Cotl1, Rab39a, Col7a1, Cdc25a, Cx3cr1, ENSMUSG00000111792, Myo1b, Fastkd2, Mdh1b, Gm29454, C230024C17Rik, Sell, Prdm1, Derl3, Trpm2, Icosl, Btbd2, Mtmr3, Pwwp2a, Ltc4s,
Nlrp1b, Inpp5k, Wfdc17, Mettl2, ENSMUSG00000045065, Cenpo, Hbp1, Gm47943, Rnf113a2, Gm48585, Glrx5, Zswim6, Dennd6a, Gm48933, Cnih1, Psmb5, Gm49293, Med30, Crybg3, Rftn1, Rfx2, Sting1, Znrd2, Gm50387, Eef1g,
Slk, Rbms1, Scrn3, Cirsr, Fnbp4, Zscan29, Ubox5, Fastkd5, Commd7, Ttpal, ENSMUSG00000092849, Dnajc5, Gm43070, ENSMUSG00000088185, Aptx, Mexis, Mknk1, Gm12900, Luzp1, Pex10, Il6, Gm7854, 9230114K14Rik, Ankrd17, Cxcl2,
Fbrsl1, Pcbp1, Mrps25, Brk1, Zbtb45, Pafah1b3, Psmc4, Cep89, Faap24, Or51a10, Spef1l, Imp3, Rfx7, 4930509E16Rik, Cox7a2, Elf4, Cflar, ENSMUSG00000089093, Gm26287, Gm37930, Cops9, Bbs10, Esyt1, Taco1, ENSMUSG00000085255,
Slc39a11, ENSMUSG00000113792, ENSMUSG00000113776, Rreb1, Gm26877, Fbxw17, Tmem161b, A230107N01Rik, Saysd1, Hnrnpc, Ccar2, ENSMUSG00000116289, Slc33a2, ENSMUSG00000005983, Gm50433, Tcof1, Brms1, Smarca2, Enkur, Thnsl1, Psd4, Tbr1, Phospho2, Cfap210, Sec23b
